Selenium Micronutrient Network Mus musculus WP1272
Mus musculus, Enrichr library WikiPathways 2016

Set type: genes taking part in a curated pathway
Resource: http://www.wikipathways.org/index.php/Download_Pathways

Genes (23):
Alox5, Ptgds, Gpx2, Selenop, Fads2, Selenok, Gsr, Cat, Gpx1, Mtr, mt-Co1, Tbxas1, Kmo, Mthfr, Gpx3, Xdh, Gpx6, Fads1, Ptgis, mt-Co2, Pnpo, Ptges, Gpx4
